Organism: Mus musculus
Source: Rat Genome Database disease ontology annotations
Evidence codes: IAGP association of genotype and phenotype; ISO sequence orthology

Genes annotated directly (8):
- Spred1 (sprouty protein with EVH-1 domain 1, related sequence): ISO from ClinVar PMID:28492532
- Lrrc56 (leucine rich repeat containing 56): ISO from ClinVar PMID:11150980; ISO from ClinVar PMID:12835555; ISO from ClinVar PMID:16170316; 2 more
- Ptpn11 (protein tyrosine phosphatase, non-receptor type 11): ISO from CTD PMID:17703371
- Hras (Hras proto-oncogene, GTPase): IAGP from MouseDO; ISO from OMIM; ISO PMID:16170316; 4 more
- Map2k2 (mitogen-activated protein kinase kinase 2): ISO from CTD PMID:17703371
- Map2k1 (mitogen-activated protein kinase kinase 1): ISO from CTD PMID:17703371
- Braf (B-Raf proto-oncogene, serine/threonine kinase): ISO from CTD PMID:17703371; ISO from ClinVar PMID:25741868
- Kras (Kras proto-oncogene, GTPase): ISO from CTD PMID:17468812

Disease: Costello syndrome
A RASopathy characterized by craniofacial dysmorphology, cardiac defects, mild mental retardation, and high birth weight followed by a failure to thrive and developmental delays.
Identifier: DOID:0050469
Synonyms: CSTLO; faciocutaneoskeletal syndrome; faciocutaneoskeletal syndromes; FCS syndrome; FCS syndromes
Parent terms: is a autosomal dominant disease; is a RASopathy; is a Multiple Abnormalities; is a Craniofacial Abnormalities
